Gram-Negative Bacterial Infections
Homo sapiens, Rat Genome Database disease ontology annotations

Infections caused by bacteria that show up as pink (negative) when treated by the gram-staining method.

Identifier: DOID:9008945
Synonyms: Gram-Negative Bacterial Infection
Parent terms: is a bacterial infectious disease
Child terms with annotated genes: legionellosis (16); brucellosis (7); Q fever (6); campylobacteriosis (3); tularemia (7); leptospirosis (8); Rickettsiaceae Infections (5); Burkholderia Infections (8); Vibrio Infections (5); Tick-Borne Diseases (18); Enterobacteriaceae Infections (51); Borrelia Infections (10); Fusobacteriaceae Infections (1); Bordetella Infections (2); Pseudomonas Infections (39); Chlamydiaceae Infections (28); Helicobacter Infections (53); Neisseriaceae Infections (23); Mycoplasmatales Infections (38); Pasteurellaceae Infections (21)
Evidence codes: EXP inferred from experiment; IAGP association of genotype and phenotype; ISO sequence orthology

Genes annotated directly (7):
- AMER1 (APC membrane recruitment protein 1): IAGP PMID:30062471
- GCLC (glutamate-cysteine ligase catalytic subunit): susceptibility, IAGP PMID:24593045
- IL17A (interleukin 17A): susceptibility, IAGP PMID:20437253
- IL1B (interleukin 1 beta): ISO PMID:20308302
- RNASE3 (ribonuclease A family member 3): EXP from CTD PMID:21696142
- SLC6A4 (solute carrier family 6 member 4): ISO PMID:16548890
- UGT1A1 (UDP glucuronosyltransferase family 1 member A1): ISO PMID:16339353

Further genes annotated to more specific terms (211):
GAB1, PSCA, ERAP2, CDH1, LCN2, ADAR, HLA-B, CXCL5, IRAK3, TNFRSF1A, HDC, CXCL8, GSTP1, CFH, TFF2, PTX3, MARCO, CFHR3, IL17F, PDE4A, PLAUR, PECAM1, COQ7, MYD88, SPINK1,
C9, IFNGR1, SLC6A14, F2, EGFR, TLR9, VIP, APOE, TFF1, MMP9, MAPK8, RNASEL, ICAM1, IL24, CYP2C19, PTPRZ1, CD274, NOD1, CXCR1, CFB, PIK3CD, TGFB1, MUC5AC, DUOX2, MBL2,
HBA2, FGF7, CD1D, ADD1, IL1RN, IL17C, IDO2, LDLR, IL22RA2, SLC9A3, PIK3CG, ATM, PLD4, IFNGR2, TLR7, IL23A, IFNA1, ACE, HAMP, MUC2, CCL8, TLR4, FLOT1, BIRC3, NPC1,
CFP, FGF2, CFD, FCGR2A, CCL20, DNASE1L3, CX3CL1, MUC6, SFTPB, IL21, KLRK1, TNFRSF1B, COL6A2, IL4, CDKN1B, CYBB, EGF, KLRF1, CCND2, TLR5, CD40, IL27, COL3A1, TLR2, HLA-DRB1,
SLC11A1, FUT2, CCL17, MIR222, HMGCR, IFNA17, TNFRSF13C, F2R, TNF, TFF3, PRKAA1, SERPINF1, MIR146A, AICDA, TAP2, MIR21, TCF7, PRDX5, CASP3, ACHE, CCL4L2, TCL1A, HLA-DQA1, LTB4R, LTA,
ANK1, HTRA3, ANXA2, CHIT1, CPB2, RAPGEF3, CRP, CXCL2, IL18, IL10, CD86, SOCS3, FCER2, CLEC5A, MIR155, MMP14, PDCD1, DHCR24, MTHFR, NTRK2, HMOX1, DCTN4, DEFB1, SLC26A9, ADA,
CXCR2, FOXP3, ACVR1B, CD46, C3, C8B, CFTR, CSF3, IL33, COL6A1, PTPN11, CCL5, CCL4, ATP1B2, IL13, ABCB1, IL6, ABO, SPIB, NOS2, HLA-DQB1, HP, CP, TFRC, RIPK3,
CXCL9, MUCL3, CD163, MS4A1, AHR, MMP13, PTEN, CSF2, CXCL10, STING1, CD40LG, BCHE, ERBB2, FLT1, GALC, MUC5B, COL1A1, INHBA, IDO1, CCR5, MMP2, IFNG, PLAC8, HBA1, LSS,
NOD2, CYSLTR1, MAVS, TRPA1, GSTA4, CCL2, TREM1, C8A, CXCL1, IL12B, CXCL6
